voltage-gated potassium channel activity involved in cardiac muscle cell action potential repolarization
Homo sapiens, Harmonizome dataset GO Molecular Function Annotations

Catalysis of the transmembrane transfer of a potassium ion by a voltage-gated channel through the plasma membrane of a cardiac muscle cell contributing to the repolarization phase of an action potential. A voltage-gated channel is a channel whose open state is dependent on the voltage across the membrane in which it is embedded. (Gene Ontology, GO_0086008)

Link: http://amigo.geneontology.org/amigo/term/GO:0086008
Set type: molecular function
Association: gene-molecular function associations from curated gene annotations
Measurement: association by literature curation

Genes (7):
KCNA5, KCNE1, KCNE2, KCNE5, KCNH2, KCNJ2, KCNQ1
